Organism: Homo sapiens
Source: miEAA, miRTarBase mature

microRNAs (7):
hsa-miR-2116-3p hsa-miR-335-3p hsa-miR-4477b hsa-miR-483-3p hsa-miR-5002-5p hsa-miR-651-3p hsa-miR-6794-3p

microRNA set: TCAIM
